Organism: Sus scrofa
Source: Gene Ontology annotations
Aspect: biological process
Evidence codes: IEA electronic annotation

Genes annotated directly (3):
- PRDX5 (peroxiredoxin 5): involved in, IEA
- MAF1: involved in, IEA
- SETD5 (SET domain containing 5): involved in, IEA

GO term: negative regulation of transcription by RNA polymerase III
Any process that stops, prevents, or reduces the frequency, rate or extent of transcription mediated by RNA polymerase III.
Identifier: GO:0016480
Synonyms: down regulation of transcription from RNA polymerase III promoter; down-regulation of transcription from RNA polymerase III promoter; downregulation of transcription from RNA polymerase III promoter; negative regulation of transcription from Pol III promoter; negative regulation of transcription from RNA polymerase III promoter
Parent terms: is a regulation of transcription by RNA polymerase III; is a negative regulation of DNA-templated transcription
Regulates: negatively regulates transcription by RNA polymerase III
